Organism: Schizosaccharomyces pombe
Source: PomBase single-locus phenotype annotations

Genes whose perturbation gives this phenotype (2):
- orb6 (serine/threonine protein kinase Orb6): orb6-25 (unknown, Not assayed or wild type, microscopy) PMID:24972934
- mid1 (anillin-related medial ring protein Mid1): mid1-366 (amino_acid_mutation, Not assayed or wild type, microscopy) PMID:8834798

Further genes annotated to more specific terms (7):
fkh2, csc1, cdc16, cdc7, ucp3, byr4, cdt1

Phenotype: binucleate multiseptate vegetative cell
A cell morphology phenotype observed in the vegetative growth phase of the life cycle in which a cell has two nuclei and more than one septum.
Identifier: FYPO:0001223
Synonyms: binucleate multiseptate cell during vegetative growth
Parent terms: is a binucleate vegetative cell; is a multinucleate multiseptate vegetative cell
Child terms with annotated genes: binucleate multiseptate cell, septa grouped (7)
